# negative regulation of non-canonical Wnt signaling pathway

Organism: Mus musculus
Source: Gene Ontology annotations
Aspect: biological process
Evidence codes: IBA biological aspect of ancestor; IDA direct assay; IEA electronic annotation; IGI genetic interaction; IMP mutant phenotype; ISO sequence orthology; ISS sequence or structural similarity

Any process that stops, prevents, or reduces the frequency, rate or extent of non-canonical Wnt signaling pathway.

Genes annotated directly (7):
- Ift80 (intraflagellar transport 80): acts upstream of or within, IGI with Wnt3a (negatively regulates non-canonical Wnt signaling pathway) PMID:23333501
- Lrp6 (low density lipoprotein receptor-related protein 6): acts upstream of or within, IGI with Wnt5a PMID:19056682
- Mir154 (microRNA 154): acts upstream of or within, IDA PMID:25959411; IMP PMID:25959411
- Rnf213 (ring finger protein 213): involved in, ISS; IBA; ISO
- Sfrp4 (secreted frizzled-related protein 4): involved in, IMP PMID:27355534
- Sfrp5 (secreted frizzled-related sequence protein 5): involved in, ISO
- Znrf3 (zinc and ring finger 3): involved in, ISS; IEA; ISO

Further genes annotated to more specific terms (2):
Sfrp1 Sfrp2

Identifier: GO:2000051
Synonyms: negative regulation of beta-catenin-independent Wnt receptor signaling pathway; negative regulation of non-canonical Wnt receptor signaling pathway; negative regulation of non-canonical Wnt receptor signalling pathway; negative regulation of non-canonical Wnt-activated signaling pathway
Parent terms: is a negative regulation of Wnt signaling pathway; is a regulation of non-canonical Wnt signaling pathway
Regulates: negatively regulates non-canonical Wnt signaling pathway
Child terms with annotated genes: negative regulation of Wnt signaling pathway, planar cell polarity pathway (4)
